Organism: Homo sapiens
Source: Enrichr library BioPlex 2017
Set type: proteins that physically interact with the named protein or belong to its complex
Resource: http://bioplex.hms.harvard.edu/

Genes (17):
C1orf198, SLC25A15, B3GNT2, MUL1, SLC27A2, DAAM1, METTL9, ZNF146, SLC20A2, RMDN2, C1orf159, SLC2A8, EPHA4, MCU, SLC16A10, MICU2, GALNT11

Gene list: ARMC6
